# midline neuronal primordium

Organism: Drosophila melanogaster
Source: FlyBase phenotype annotations (phenotypic class, or the anatomical structure affected)

Region of the midline primordium consisting of neuroblasts and developing neurons.

Genes whose perturbation gives this phenotype (1):
- sim (single-minded): sim<5> (embryonic stage) PMID:1760843; sim<2> (embryonic stage) PMID:1760843

Identifier: FBbt:00016015
Parent terms: is a developing embryonic structure; is a primordium; is a mesectodermal derivative; part of midline primordium
